Organism: Bos taurus
Source: Gene Ontology annotations
Aspect: molecular function
Evidence codes: IEA electronic annotation

Genes annotated directly (1):
- UST: enables, IEA

GO term: chondroitin 2-sulfotransferase activity
Catalysis of the reaction: 3'-phosphoadenosine 5'-phosphosulfate + chondroitin = adenosine 3',5'-bisphosphate + chondroitin 2'-O-sulfate. Results in sulfation of glucuronic acid and iduronic acid residues.
Identifier: GO:0034482
Synonyms: chondroitin 2-O-sulfotransferase activity; chondroitin 2-O-sulphotransferase activity
Parent terms: is a chondroitin sulfotransferase activity
